positive regulation of neuron death
Homo sapiens, Harmonizome dataset GO Biological Process Annotations 2023

Any process that activates or increases the frequency, rate or extent of neuron death. (Gene Ontology, GO_1901216)

Link: http://amigo.geneontology.org/amigo/term/GO_1901216
Set type: biological process
Association: gene-biological process associations from curated gene annotations
Measurement: association by literature curation

Genes (35):
- ATF4 (activating transcription factor 4)
- BACE1 (beta-secretase 1)
- BAX (BCL2 associated X, apoptosis regulator)
- C1QA (complement C1q A chain)
- CCL3 (C-C motif chemokine ligand 3)
- CDK5 (cyclin dependent kinase 5)
- CDK5R1 (cyclin dependent kinase 5 regulatory subunit 1)
- CLU (clusterin)
- CTNNB1 (catenin beta 1)
- DAXX (death domain associated protein)
- DDIT3 (DNA damage inducible transcript 3)
- EFNB2 (ephrin B2)
- EPHA7 (EPH receptor A7)
- FOXO3 (forkhead box O3)
- FYN (FYN proto-oncogene, Src family tyrosine kinase)
- GRIN2B (glutamate ionotropic receptor NMDA type subunit 2B)
- GRN (granulin precursor)
- IFNG (interferon gamma)
- ITGAM (integrin subunit alpha M)
- ITGB2 (integrin subunit beta 2)
- MAP3K5 (mitogen-activated protein kinase kinase kinase 5)
- MAPT (microtubule associated protein tau)
- NF1 (neurofibromin 1)
- NUPR1 (nuclear protein 1, transcriptional regulator)
- PCSK9 (proprotein convertase subtilisin/kexin type 9)
- PICALM (phosphatidylinositol binding clathrin assembly protein)
- PRNP (prion protein (Kanno blood group))
- SNCA (synuclein alpha)
- SRPK2 (SRSF protein kinase 2)
- TFAP2A (transcription factor AP-2 alpha)
- TFAP2B (transcription factor AP-2 beta)
- TGFB2 (transforming growth factor beta 2)
- TNF (tumor necrosis factor)
- TYROBP (transmembrane immune signaling adaptor TYROBP)
- WNT5A (Wnt family member 5A)
